# PROSER2

Organism: Homo sapiens
Source: miEAA, miRTarBase mature

microRNAs (62):
hsa-miR-10b-3p, hsa-miR-122-3p, hsa-miR-1304-3p, hsa-miR-1307-3p, hsa-miR-143-5p, hsa-miR-150-5p, hsa-miR-1976, hsa-miR-2115-3p, hsa-miR-29a-5p, hsa-miR-3150b-3p, hsa-miR-3190-5p, hsa-miR-3199, hsa-miR-3606-5p, hsa-miR-361-5p, hsa-miR-3658, hsa-miR-365a-5p, hsa-miR-365b-5p, hsa-miR-3675-3p, hsa-miR-376a-5p, hsa-miR-3926, hsa-miR-4279, hsa-miR-4284, hsa-miR-4433a-3p, hsa-miR-4438, hsa-miR-4485-5p,
hsa-miR-4638-5p, hsa-miR-4684-5p, hsa-miR-4687-5p, hsa-miR-4722-3p, hsa-miR-4760-5p, hsa-miR-4768-3p, hsa-miR-4772-3p, hsa-miR-4784, hsa-miR-4786-5p, hsa-miR-499a-3p, hsa-miR-499b-3p, hsa-miR-504-3p, hsa-miR-548c-3p, hsa-miR-548s, hsa-miR-562, hsa-miR-5681a, hsa-miR-5692a, hsa-miR-5693, hsa-miR-5697, hsa-miR-5698, hsa-miR-6499-3p, hsa-miR-6722-5p, hsa-miR-6727-3p, hsa-miR-6741-3p, hsa-miR-6747-3p,
hsa-miR-6760-5p, hsa-miR-6771-3p, hsa-miR-6778-3p, hsa-miR-6814-5p, hsa-miR-6849-3p, hsa-miR-6890-3p, hsa-miR-7106-5p, hsa-miR-7151-3p, hsa-miR-765, hsa-miR-8052, hsa-miR-8061, hsa-miR-944
